17-alpha,20-alpha-dihydroxypregn-4-en-3-one dehydrogenase [NAD(P)+] activity
Rattus norvegicus, Gene Ontology annotations

Catalysis of the reaction: NAD(P)+ + 17-alpha,20-alpha-dihydroxypregn-4-en-3-one = NAD(P)H + H+ + 17-alpha-hydroxyprogesterone.

Identifier: GO:0047006
Synonyms: 17-alpha,20-alpha-dihydroxypregn-4-en-3-one dehydrogenase activity
Parent terms: is a steroid dehydrogenase activity, acting on the CH-OH group of donors, NAD or NADP as acceptor
Aspect: molecular function
Evidence codes: IDA direct assay; IEA electronic annotation; ISO sequence orthology

Genes annotated directly (2):
- Akr1c3 (aldo-keto reductase family 1, member C3): enables, IDA PMID:4392955; IDA PMID:8172618; IDA PMID:8977402; IEA; 1 more
- Akr1c1 (aldo-keto reductase family 1, member C1): enables, IDA PMID:16788056
